Relations of Homo sapiens HDAC6 in curated interaction databases, through Pathway Commons (part 1 of 2)

HDAC6 interacts with AAR2 (BioGRID) [PMID 28515276]; ABCD3 (BioGRID) [PMID 35676659]; ABCF3 (BioGRID) [PMID 33961781]; ABLIM3 (BioGRID) [PMID 35676659]; ABT1 (IntAct/BioGRID) [PMID 26496610]; ACAA2 (BioGRID) [PMID 35676659]; ACAP1 (BioGRID) [PMID 35676659]; ACIN1 (IntAct/BioGRID) [PMID 23752268]; ACLY (BioGRID) [PMID 35676659]; ACOT9 (BioGRID) [PMID 35676659]; ACSL4 (BioGRID) [PMID 35676659]; ACTB (BioGRID) [PMID 25342804, 30009671, 35676659]; ACTBL2 (BioGRID) [PMID 35676659]; ACTC1 (BioGRID) [PMID 35676659]; ACTG1 (BioGRID) [PMID 26643866]; ACTN1 (BioGRID) [PMID 35676659]; ACTN4 (BioGRID) [PMID 35676659]; ACTR1A (BioGRID) [PMID 19737819, 35676659]; ACTR2 (BioGRID) [PMID 35676659]; ACTR3 (BioGRID) [PMID 35676659]; ADD1 (BioGRID) [PMID 35676659]; ADRB2 (BioGRID) [PMID 24561123]; AFDN (BioGRID) [PMID 31264358]; AHCY (BioGRID) [PMID 35676659]; AHNAK (BioGRID) [PMID 35676659].
HDAC6 interacts with AHSA1 (BioGRID) [PMID 35676659]; AIMP2 (BioGRID) [PMID 35676659]; AK2 (IntAct/BioGRID) [PMID 26496610]; AKAP12 (BioGRID) [PMID 36122629]; AKR1C3 (BioGRID) [PMID 35676659]; AKT1 (BioGRID) [PMID 28628306]; ALB (BioGRID) [PMID 35676659]; ALDH4A1 (BioGRID) [PMID 35676659]; ALDOA (BioGRID) [PMID 35676659]; ALPI (BioGRID) [PMID 35676659]; ALPL (BioGRID) [PMID 35676659]; ALPP (BioGRID) [PMID 35676659]; ANPEP (BioGRID) [PMID 35676659]; ANXA1 (BioGRID) [PMID 35676659]; ANXA2 (BioGRID) [PMID 35676659]; ANXA5 (BioGRID) [PMID 35676659]; AP2A1 (BioGRID) [PMID 35676659]; AP2A2 (BioGRID) [PMID 35676659]; AP2B1 (BioGRID) [PMID 35676659]; AP2M1 (BioGRID) [PMID 35676659]; AP2S1 (BioGRID) [PMID 35676659]; APEX1 (BioGRID) [PMID 28986522]; APOBEC3G (BioGRID) [PMID 26105074]; ARF3 (BioGRID) [PMID 35676659]; ARF4 (BioGRID) [PMID 35676659].
HDAC6 interacts with ARHGDIA (BioGRID) [PMID 26719334]; ARHGEF2 (BioGRID) [PMID 35676659]; ARPC1B (BioGRID) [PMID 35676659]; ARPC2 (BioGRID) [PMID 35676659]; ARPC3 (BioGRID) [PMID 35676659]; ARPC4 (BioGRID) [PMID 35676659]; ARPC5 (BioGRID) [PMID 35676659]; ARPC5L (BioGRID) [PMID 35676659]; ARSL (BioGRID) [PMID 35676659]; ASS1 (BioGRID) [PMID 35676659]; ATAD3A (IntAct/BioGRID) [PMID 26496610, 35676659]; ATF1 (BioGRID) [PMID 26643866, 35676659]; ATF3 (BioGRID) [PMID 22989952]; ATIC (BioGRID) [PMID 35676659]; ATM (BioGRID) [PMID 23703321]; ATP13A2 (IntAct/BioGRID) [PMID 22645275]; ATP1A1 (BioGRID) [PMID 35676659]; ATP5F1A (BioGRID) [PMID 26643866, 35676659]; ATP5F1B (BioGRID) [PMID 26643866, 35676659]; ATP5F1C (BioGRID) [PMID 35676659]; ATP5PO (BioGRID) [PMID 35676659]; ATXN3 (BioGRID) [PMID 24685680]; AURKA (BioGRID) [PMID 17604723, 17851643]; BAG3 (BioGRID) [PMID 23824909]; BAIAP2 (BioGRID) [PMID 35676659].
HDAC6 interacts with BANF1 (BioGRID) [PMID 35676659]; BANP (BioGRID) [PMID 25299772, 26080397]; BASP1 (BioGRID) [PMID 35676659]; BAX (BioGRID) [PMID 21847364]; BBS10 (IntAct/BioGRID) [PMID 21900206]; BCKDHA (IntAct/BioGRID) [PMID 26496610]; BCKDHB (IntAct/BioGRID) [PMID 26496610]; BCL11B (IntAct/BioGRID) [PMID 23752268]; BCL3 (BIND/BioGRID/HPRD) [PMID 15469820]; BCOR (BioGRID/HPRD) [PMID 10898795]; BDH1 (IntAct/BioGRID) [PMID 23752268]; BIN1 (BioGRID) [PMID 26643866]; BIRC5 (BioGRID) [PMID 22334690]; BOLA3 (BioGRID) [PMID 33961781]; BRD1 (BioGRID) [PMID 31753913]; BRIP1 (BioGRID) [PMID 33961781]; BRIX1 (BioGRID) [PMID 35676659]; BRMS1 (IntAct/BioGRID/HPRD) [PMID 16919237]; BST2 (BioGRID) [PMID 35676659]; BUB3 (BioGRID) [PMID 35676659]; BZW2 (BioGRID) [PMID 35676659]; CACYBP (IntAct) [PMID 25036637]; CAD (BioGRID) [PMID 23703321, 35676659]; CALD1 (BioGRID) [PMID 35676659]; CALM1 (BioGRID) [PMID 35676659].
HDAC6 interacts with CALM2 (BioGRID) [PMID 35676659]; CALM3 (BioGRID) [PMID 35676659]; CANX (BioGRID) [PMID 35676659]; CAPRIN1 (BioGRID) [PMID 35676659]; CAPZA1 (BioGRID) [PMID 35676659]; CAPZA2 (BioGRID) [PMID 35676659]; CAPZB (BioGRID) [PMID 35676659]; CAV1 (IntAct/BioGRID) [PMID 18356165]; CBFA2T3 (BioGRID) [PMID 11533236]; CCAR2 (BioGRID) [PMID 32152128]; CCNYL1 (BioGRID) [PMID 35676659]; CCT2 (BioGRID) [PMID 35676659]; CCT3 (BioGRID) [PMID 23703321, 35676659]; CCT4 (BioGRID) [PMID 35676659]; CCT5 (BioGRID) [PMID 23703321, 26643866, 35676659]; CCT6B (BioGRID) [PMID 33961781]; CCT7 (BioGRID) [PMID 23703321]; CCT8 (BioGRID) [PMID 35676659]; CD109 (BioGRID) [PMID 35676659]; CD40 (BioGRID) [PMID 33961781]; CD55 (BioGRID) [PMID 35676659]; CD59 (BioGRID) [PMID 35676659]; CDC20 (BioGRID) [PMID 19167333]; CDC42 (BioGRID) [PMID 35676659]; CDC42BPB (BioGRID) [PMID 33961781, 35676659].
HDAC6 interacts with CDH13 (BioGRID) [PMID 35676659]; CDK1 (BioGRID) [PMID 28855742, 35676659]; CDKN1A (BioGRID) [PMID 16082198]; CENPJ (BioGRID) [PMID 23703321]; CEP57 (IntAct/BioGRID) [PMID 23752268]; CEP70 (IntAct/BioGRID) [PMID 26112604]; CFAP184 (BioGRID) [PMID 33961781]; CFL1 (BioGRID) [PMID 35676659]; CFTR (BioGRID) [PMID 14675537, 22069321, 31501480]; CHEK1 (BioGRID) [PMID 33020410]; CINP (HPRD) [PMID 16189514]; CKB (BioGRID) [PMID 35676659]; CLEC16A (BioGRID) [PMID 36538041]; CLIC1 (BioGRID) [PMID 35676659]; CLIP1 (BioGRID) [PMID 24474193]; CLTA (BioGRID) [PMID 35676659]; CLTB (BioGRID) [PMID 35676659]; CLTC (BioGRID) [PMID 35676659]; CLU (HPRD) [PMID 15480429]; CLXN (BioGRID) [PMID 33961781]; CNTLN (BioGRID) [PMID 23703321]; CNTNAP1 (BioGRID) [PMID 29278704]; COPA (BioGRID) [PMID 35676659]; COPB1 (BioGRID) [PMID 35676659]; COPG1 (BioGRID) [PMID 35676659].
HDAC6 interacts with COQ3 (BioGRID) [PMID 33961781]; COQ4 (BioGRID) [PMID 33961781]; CORO1C (BioGRID) [PMID 35676659]; COX7A2 (BioGRID) [PMID 35676659]; CPM (BioGRID) [PMID 35676659]; CPNE1 (BioGRID) [PMID 35676659]; CPS1 (BioGRID) [PMID 35676659]; CPSF1 (IntAct/BioGRID) [PMID 23752268]; CPT1A (IntAct/BioGRID) [PMID 26496610, 35676659]; CRBN (BioGRID) [PMID 33532735]; CSE1L (BioGRID) [PMID 23703321, 35676659]; CSNK1G3 (BioGRID) [PMID 35676659]; CSNK2A2 (BioGRID) [PMID 21486957]; CSRP1 (BioGRID) [PMID 35676659]; CT45A6 (BioGRID) [PMID 35676659]; CTCFL (BioGRID) [PMID 33961781]; CTNNB1 (IntAct/BioGRID) [PMID 18356165, 23084749, 35831314]; CTNND1 (BioGRID) [PMID 35676659]; CTTN (IntAct/BioGRID) [PMID 17643370, 21220424, 21847094, 33961781, 35676659]; CTTNBP2NL (IntAct/BioGRID) [PMID 24255178]; CUL1 (BioGRID) [PMID 28599312]; CUL3 (BioGRID) [PMID 28599312]; CUL4B (BioGRID) [PMID 35676659]; CYCS (BioGRID) [PMID 35676659]; CYLD (IntAct/BioGRID) [PMID 19893491, 20593489].
HDAC6 interacts with CYSRT1 (BioGRID) [PMID 35676659]; DBN1 (BioGRID) [PMID 35676659]; DBT (IntAct/BioGRID) [PMID 26496610, 26643866, 33961781]; DCTN1 (IntAct/BioGRID) [PMID 12024216, 32814053, 33783327]; DDIT3 (BioGRID) [PMID 17872950]; DDOST (BioGRID) [PMID 35676659]; DDX1 (BioGRID) [PMID 23703321, 35676659]; DDX17 (BioGRID) [PMID 35676659]; DDX18 (BioGRID) [PMID 35676659]; DDX19A (IntAct/BioGRID) [PMID 23752268]; DDX21 (BioGRID) [PMID 35676659]; DDX39B (BioGRID) [PMID 35676659]; DDX3X (BioGRID) [PMID 26643866, 35676659]; DDX41 (IntAct/BioGRID) [PMID 23752268]; DDX5 (BioGRID) [PMID 35676659]; DES (BioGRID) [PMID 35676659]; DHX15 (BioGRID) [PMID 35676659]; DHX30 (BioGRID) [PMID 35676659]; DHX9 (BioGRID) [PMID 35676659]; DIAPH3 (BioGRID) [PMID 15976449]; DIRAS2 (BioGRID) [PMID 35676659]; DLAT (IntAct/BioGRID) [PMID 26496610]; DLD (IntAct/BioGRID) [PMID 26496610, 35676659]; DLST (IntAct/BioGRID) [PMID 26496610, 35676659]; DNAJA1 (IntAct/BioGRID) [PMID 23703321, 23752268, 26496610, 30009671].
HDAC6 interacts with DNAJA2 (BioGRID) [PMID 35676659]; DNAJB14 (BioGRID) [PMID 33961781]; DNAJB6 (BioGRID) [PMID 20159555]; DNAJB8 (BioGRID) [PMID 20159555]; DNTTIP1 (BioGRID) [PMID 35831314]; DOCK5 (IntAct/BioGRID) [PMID 28514442]; DOCK7 (BioGRID) [PMID 35676659]; DPF2 (BioGRID) [PMID 29278704]; DPM1 (BioGRID) [PMID 35676659]; DSCR9 (IntAct) [PMID 35914814]; DSG2 (BioGRID) [PMID 35676659]; DSP (BioGRID) [PMID 35676659]; DYNC1H1 (BioGRID) [PMID 25342804, 35676659]; DYNLL1 (BioGRID) [PMID 15937109, 31024851, 35676659]; DYNLL2 (BioGRID) [PMID 31505170]; DYSF (BioGRID) [PMID 24687993]; E2F1 (BIND) [PMID 12808131]; EEF1A1 (BioGRID) [PMID 26643866, 35676659]; EEF1A2 (BioGRID) [PMID 35676659]; EEF1B2 (BioGRID) [PMID 30009671]; EEF1D (BioGRID) [PMID 35676659]; EEF1G (BioGRID) [PMID 30009671, 35676659]; EEF2 (BioGRID) [PMID 26643866, 35676659]; EFHD2 (BioGRID) [PMID 35676659]; EFR3A (BioGRID) [PMID 35676659].
HDAC6 interacts with EFTUD2 (BioGRID) [PMID 28515276]; EGF (IntAct) [PMID 20029029]; EGFR (IntAct/BioGRID) [PMID 20029029, 20133936, 24658140, 25402006, 31980649, 35676659]; EIF2S1 (BioGRID) [PMID 35676659]; EIF2S2 (BioGRID) [PMID 35676659]; EIF2S3 (BioGRID) [PMID 35676659]; EIF3A (BioGRID) [PMID 35676659]; EIF3CL (BioGRID) [PMID 35676659]; EIF3F (BioGRID) [PMID 35676659]; EIF3L (BioGRID) [PMID 35676659]; EIF4A1 (BioGRID) [PMID 26643866, 35676659]; EIF4B (BioGRID) [PMID 35676659]; EIF4G1 (BioGRID) [PMID 35676659]; EIF5 (BioGRID) [PMID 35676659]; EIF5A (BioGRID) [PMID 35676659]; EIF5B (BioGRID) [PMID 35676659]; ELAVL1 (BioGRID) [PMID 18644987, 30009671]; EMD (BioGRID) [PMID 35676659]; EMP2 (BioGRID) [PMID 35676659]; ENO1 (BioGRID) [PMID 26643866, 35676659]; EP300 (BioGRID/HPRD) [PMID 12718889, 15102857, 19344692, 22778253, 23133622, 35831314]; EPB41L2 (BioGRID) [PMID 35676659]; EPHA2 (BioGRID) [PMID 35676659]; EPPK1 (BioGRID) [PMID 35676659]; EPRS1 (BioGRID) [PMID 35676659].
HDAC6 interacts with EPS8L3 (BioGRID) [PMID 35676659]; ERAP1 (BioGRID) [PMID 29278704]; ERBB2 (IntAct/BioGRID) [PMID 20029029, 31980649]; ERBB3 (IntAct/BioGRID) [PMID 20029029, 31980649]; ERBB4 (IntAct/BioGRID) [PMID 20029029, 31980649]; ERH (BioGRID) [PMID 35676659]; ESR2 (BioGRID) [PMID 29509190]; ETV6 (IntAct/BioGRID) [PMID 23752268]; EWSR1 (BioGRID) [PMID 35676659]; FAM120A (BioGRID) [PMID 35676659]; FAM83D (BioGRID) [PMID 33961781]; FAM98A (BioGRID) [PMID 35676659]; FARSA (BioGRID) [PMID 35676659]; FASN (BioGRID) [PMID 26643866, 35676659]; FAT1 (BioGRID) [PMID 19033385]; FAU (BioGRID) [PMID 35676659]; FBP1 (IntAct/BioGRID) [PMID 21900206]; FBXO11 (BioGRID) [PMID 21090589]; FKBP15 (BioGRID) [PMID 26643866]; FLII (BioGRID) [PMID 35676659]; FLNA (BioGRID) [PMID 35676659]; FLNB (BioGRID) [PMID 35676659]; FLOT1 (BioGRID) [PMID 35676659]; FLOT2 (BioGRID) [PMID 35676659]; FNTA (BioGRID) [PMID 19228685, 35831314].
HDAC6 interacts with FNTB (BioGRID) [PMID 19228685]; FOLR1 (BioGRID) [PMID 35676659]; FOXL1 (IntAct/BioGRID) [PMID 25609649]; FOXR1 (IntAct/BioGRID) [PMID 25609649]; FSCN1 (BioGRID) [PMID 35676659]; FTSJ3 (BioGRID) [PMID 33961781]; FUS (BioGRID) [PMID 26643866, 35676659]; FXR2 (BioGRID) [PMID 35676659]; FYN (IntAct/BioGRID) [PMID 17474147, 35676659]; G3BP1 (IntAct/BioGRID) [PMID 18079183, 21532619, 32082291, 35676659]; G3BP2 (BioGRID) [PMID 35676659]; G6PD (BioGRID) [PMID 35676659]; GANAB (BioGRID) [PMID 23703321]; GAPDH (BioGRID) [PMID 26643866, 35676659]; GARS1 (IntAct/BioGRID) [PMID 29415205, 35676659]; GART (BioGRID) [PMID 35676659]; GBF1 (BioGRID) [PMID 23703321]; GEMIN5 (IntAct/BioGRID) [PMID 26496610]; GFPT1 (BioGRID) [PMID 35676659]; GLI1 (BioGRID) [PMID 33895473]; GLI2 (BioGRID) [PMID 33895473]; GLI3 (BioGRID) [PMID 33895473]; GLOD5 (IntAct/BioGRID) [PMID 26496610]; GNA11 (BioGRID) [PMID 35676659]; GNA13 (BioGRID) [PMID 35676659].
HDAC6 interacts with GNAI1 (BioGRID) [PMID 35676659]; GNAI2 (BioGRID) [PMID 35676659]; GNAI3 (BioGRID) [PMID 35676659]; GNAO1 (BioGRID) [PMID 35676659]; GNAQ (BioGRID) [PMID 35676659]; GNAS (BioGRID) [PMID 35676659]; GNB1 (BioGRID) [PMID 35676659]; GNB2 (BioGRID) [PMID 35676659]; GNB4 (BioGRID) [PMID 35676659]; GNG12 (BioGRID) [PMID 35676659]; GOLGB1 (BioGRID) [PMID 35676659]; GOT2 (BioGRID) [PMID 35676659]; GPC1 (BioGRID) [PMID 35676659]; GPI (BioGRID) [PMID 35676659]; GPKOW (BioGRID) [PMID 35676659]; GPRC5A (BioGRID) [PMID 35676659]; GRK2 (IntAct/BioGRID) [PMID 22193721]; GRK5 (BioGRID) [PMID 22952844]; GRSF1 (BioGRID) [PMID 35676659]; GSK3A (BioGRID) [PMID 22022450]; GSK3B (BioGRID) [PMID 22022450]; GSN (BioGRID) [PMID 35676659]; GSPT2 (BioGRID) [PMID 35676659]; GSTM3 (BioGRID) [PMID 35676659]; GSTP1 (BioGRID) [PMID 35676659].
HDAC6 interacts with GTF3C5 (IntAct/BioGRID) [PMID 26496610]; H1-10 (BioGRID) [PMID 35676659]; H1-3 (BioGRID) [PMID 35676659]; H1-5 (BioGRID) [PMID 35676659]; H2AC11 (BioGRID) [PMID 35676659]; H2AC13 (BioGRID) [PMID 35676659]; H2AC15 (BioGRID) [PMID 35676659]; H2AC16 (BioGRID) [PMID 35676659]; H2AC17 (BioGRID) [PMID 35676659]; H2AC4 (BioGRID) [PMID 35676659]; H2AC8 (BioGRID) [PMID 35676659]; H2BC12 (BioGRID) [PMID 35676659]; H2BC13 (BioGRID) [PMID 30009671]; H2BC14 (IntAct/BioGRID) [PMID 30021884]; H2BC3 (BioGRID) [PMID 26643866]; H2BC5 (IntAct/BioGRID) [PMID 30021884]; H3C1 (BioGRID) [PMID 24722339, 35676659]; H3C10 (BioGRID) [PMID 24722339, 35676659]; H3C11 (BioGRID) [PMID 24722339, 35676659]; H3C12 (BioGRID) [PMID 24722339, 35676659]; H3C2 (BioGRID) [PMID 24722339, 35676659]; H3C3 (BioGRID) [PMID 24722339, 35676659]; H3C4 (BioGRID) [PMID 24722339, 35676659]; H3C6 (BioGRID) [PMID 24722339, 35676659]; H3C7 (BioGRID) [PMID 24722339, 35676659].
HDAC6 interacts with H3C8 (BioGRID) [PMID 24722339, 35676659]; H4C1 (IntAct/BioGRID) [PMID 10220385, 21090589, 35676659]; H4C11 (IntAct/BioGRID) [PMID 10220385, 21090589, 35676659]; H4C12 (IntAct/BioGRID) [PMID 10220385, 21090589, 35676659]; H4C13 (IntAct/BioGRID) [PMID 10220385, 21090589, 35676659]; H4C14 (IntAct/BioGRID) [PMID 10220385, 21090589, 35676659]; H4C15 (IntAct/BioGRID) [PMID 10220385, 21090589, 35676659]; H4C16 (IntAct/BioGRID) [PMID 10220385, 21090589, 35676659]; H4C2 (IntAct/BioGRID) [PMID 10220385, 21090589, 35676659]; H4C3 (IntAct/BioGRID) [PMID 10220385, 21090589, 35676659]; H4C4 (IntAct/BioGRID) [PMID 10220385, 21090589, 35676659]; H4C5 (IntAct/BioGRID) [PMID 10220385, 21090589, 35676659]; H4C6 (IntAct/BioGRID) [PMID 10220385, 21090589, 35676659]; H4C8 (IntAct/BioGRID) [PMID 10220385, 21090589, 35676659]; H4C9 (IntAct/BioGRID) [PMID 10220385, 21090589, 35676659]; HADHA (BioGRID) [PMID 35676659]; HADHB (BioGRID) [PMID 35676659]; HBA1 (BioGRID) [PMID 30009671]; HBA2 (BioGRID) [PMID 30009671]; HBD (BioGRID) [PMID 35676659]; HDAC11 (IntAct/BioGRID/HPRD) [PMID 11948178]; HDAC9 (IntAct/BioGRID) [PMID 25873389]; HES1 (IntAct/BioGRID) [PMID 21900206]; HIF1A (BioGRID) [PMID 16951198]; HNF4A (BIND) [PMID 14988562].
HDAC6 interacts with HNRNPA0 (BioGRID) [PMID 35676659]; HNRNPA1 (BioGRID) [PMID 30009671, 35676659]; HNRNPA2B1 (BioGRID) [PMID 35676659]; HNRNPAB (BioGRID) [PMID 35676659]; HNRNPD (BioGRID) [PMID 35676659]; HNRNPF (BioGRID) [PMID 35676659]; HNRNPH1 (BioGRID) [PMID 35676659]; HNRNPK (BioGRID) [PMID 26643866, 35676659]; HNRNPM (BioGRID) [PMID 35676659]; HNRNPR (BioGRID) [PMID 26643866]; HNRNPU (BioGRID) [PMID 26643866, 35676659]; HNRNPUL1 (BioGRID) [PMID 35676659]; HRNR (BioGRID) [PMID 35676659]; HS2ST1 (BioGRID) [PMID 35676659]; HSD17B10 (BioGRID) [PMID 35676659]; HSP90AA1 (BioGRID) [PMID 15916966, 15937340, 17851643, 18591380, 19158084, 22367781 and 4 more]; HSP90AB1 (BioGRID) [PMID 23703321, 26643866, 30009671, 35676659]; HSP90B1 (BioGRID) [PMID 23703321, 35676659]; HSPA1A (BioGRID) [PMID 26643866, 35676659]; HSPA1B (BioGRID) [PMID 26643866, 35676659]; HSPA1L (BioGRID) [PMID 23703321]; HSPA2 (BioGRID) [PMID 23703321]; HSPA4 (BioGRID) [PMID 23703321, 35676659]; HSPA5 (BioGRID) [PMID 20371724, 23703321, 35676659]; HSPA6 (BioGRID) [PMID 23703321].
HDAC6 interacts with HSPA7 (BioGRID) [PMID 26643866, 35676659]; HSPA8 (BioGRID) [PMID 23703321, 26643866, 32687490, 33961781, 35676659]; HSPA9 (BioGRID) [PMID 26643866, 35676659]; HSPB1 (BioGRID) [PMID 22238643, 35676659]; HSPD1 (BioGRID) [PMID 26643866, 35676659]; HSPH1 (BioGRID) [PMID 35676659]; HTATIP2 (BioGRID) [PMID 21220424]; HTATSF1 (BioGRID) [PMID 21220424]; HTT (IntAct) [PMID 32814053]; IARS1 (BioGRID) [PMID 35676659]; IFRD2 (IntAct/BioGRID) [PMID 26496610]; IGF2BP1 (BioGRID) [PMID 35676659]; IGF2BP2 (BioGRID) [PMID 35676659]; IGFBP2 (BioGRID) [PMID 33961781]; ILF2 (BioGRID) [PMID 35676659]; IMMP2L (IntAct/BioGRID) [PMID 31617661]; IMMT (BioGRID) [PMID 35676659]; IMPDH2 (BioGRID) [PMID 35676659]; INF2 (BioGRID) [PMID 35676659]; IPO7 (IntAct/BioGRID) [PMID 26496610]; IQCB1 (IntAct/BioGRID) [PMID 23752268]; IQGAP1 (BioGRID) [PMID 35676659]; IQSEC2 (BioGRID) [PMID 35676659]; ISG15 (BioGRID) [PMID 25429107, 34599178]; ITCH (BioGRID) [PMID 26508657].
HDAC6 interacts with ITFG1 (BioGRID) [PMID 25437307]; JAK2 (BioGRID) [PMID 26775640]; JDP2 (BioGRID) [PMID 22989952]; JUP (BioGRID) [PMID 35676659]; KALRN (IntAct) [PMID 23284848]; KARS1 (BioGRID) [PMID 35676659]; KAT2A (BioGRID) [PMID 35676659]; KAT2B (IntAct) [PMID 21220424]; KAT5 (BioGRID) [PMID 24302573]; KCNAB3 (IntAct/BioGRID) [PMID 26186194, 28514442, 33961781]; KDM1A (IntAct/BioGRID) [PMID 23752268]; KGD4 (IntAct/BioGRID) [PMID 26496610]; KHDRBS1 (BioGRID) [PMID 26080397, 35676659]; KIF14 (BioGRID) [PMID 31586073]; KIF23 (BioGRID) [PMID 31586073]; KIF2A (BioGRID) [PMID 35676659]; KMT5A (BioGRID) [PMID 23703321]; KPNA1 (BioGRID) [PMID 22778253]; KRT1 (BioGRID) [PMID 35676659]; KRT10 (BioGRID) [PMID 35676659]; KRT14 (BioGRID) [PMID 35676659]; KRT16 (BioGRID) [PMID 35676659]; KRT17 (BioGRID) [PMID 35676659]; KRT18 (BioGRID) [PMID 26643866, 35676659]; KRT2 (BioGRID) [PMID 35676659].
HDAC6 interacts with KRT24 (BioGRID) [PMID 35676659]; KRT5 (BioGRID) [PMID 35676659]; KRT6A (BioGRID) [PMID 35676659]; KRT6B (BioGRID) [PMID 35676659]; KRT7 (BioGRID) [PMID 35676659]; KRT77 (BioGRID) [PMID 35676659]; KRT8 (BioGRID) [PMID 35676659]; KRT9 (BioGRID) [PMID 35676659]; LACTB (BioGRID) [PMID 35676659]; LAMTOR1 (BioGRID) [PMID 36444797]; LARP1 (BioGRID) [PMID 35676659]; LASP1 (BioGRID) [PMID 35676659]; LBR (BioGRID) [PMID 35676659]; LCOR (BioGRID) [PMID 12535528, 19744931]; LDHA (BioGRID) [PMID 35676659]; LDHB (BioGRID) [PMID 35676659]; LGALS1 (BioGRID) [PMID 35676659]; LGALS3 (BioGRID) [PMID 35676659]; LGALS8 (BioGRID) [PMID 35676659]; LIG3 (BioGRID) [PMID 35676659]; LIMA1 (BioGRID) [PMID 35676659]; LIMCH1 (BioGRID) [PMID 35676659]; LINC00624 (BioGRID) [PMID 32869873]; LINC01588 (BioGRID) [PMID 33961781]; LMNA (BioGRID) [PMID 30419336, 35676659].
HDAC6 interacts with LMO7 (BioGRID) [PMID 35676659]; LPIN3 (IntAct/BioGRID) [PMID 28514442, 33961781]; LPXN (IntAct/BioGRID) [PMID 21900206]; LRCH3 (BioGRID) [PMID 35676659]; LRPPRC (BioGRID) [PMID 35676659]; LRRC59 (BioGRID) [PMID 35676659]; LRRFIP2 (BioGRID) [PMID 35676659]; LRRK2 (IntAct/BioGRID) [PMID 29519959]; LSP1 (BioGRID) [PMID 30009671]; LYN (BioGRID) [PMID 35676659]; LYPD3 (BioGRID) [PMID 35676659]; MAGEA11 (HPRD) [PMID 16189514]; MAGEF1 (BioGRID) [PMID 29225034]; MAP1LC3B2 (BioGRID) [PMID 35676659]; MAP3K7 (BioGRID) [PMID 36270986]; MAP4 (BioGRID) [PMID 35676659]; MAP7 (BioGRID) [PMID 35676659]; MAP7D3 (BioGRID) [PMID 24614595]; MAPK1 (BioGRID) [PMID 24089523, 29259132]; MAPK3 (BioGRID) [PMID 24089523, 29259132]; MAPRE1 (BioGRID) [PMID 19737819]; MAPT (BioGRID) [PMID 18636984, 23962722, 28540657, 33139698, 33237772]; MATR3 (BioGRID) [PMID 35676659]; MAX (BIND) [PMID 12808131]; MCM2 (BioGRID) [PMID 25963833].